# akinesia

Organism: Homo sapiens
Source: Harmonizome dataset HPO Gene-Disease Associations
Set type: phenotype
Association: gene-phenotype associations by mapping disease genes to disease phenotypes
Measurement: association by data aggregation

Inability to initiate changes in activity or movement and to perform ordinary volitional movements rapidly and easily. (Human Phenotype Ontology, HP_0002304)

Genes (10):
CHRND, PANK2, ATP13A2, ERBB3, CNTN1, MAPT, CHRNA1, CHRNG, VPS35, GBA1

Link: http://compbio.charite.de/hpoweb/showterm?id=HP:0002304
